# negative regulation of microtubule nucleation

Organism: Mus musculus
Source: Gene Ontology annotations
Aspect: biological process
Evidence codes: ISO sequence orthology; ISS sequence or structural similarity

Any process that stops, prevents or reduces the frequency, rate or extent of microtubule nucleation.

Genes annotated directly (1):
- Arhgef7 (Rho guanine nucleotide exchange factor): involved in, ISS; ISO

Identifier: GO:1905833
Synonyms: down regulation of microtubule nucleation; down-regulation of microtubule nucleation; downregulation of microtubule nucleation
Parent terms: is a regulation of microtubule nucleation; is a negative regulation of microtubule polymerization
Regulates: negatively regulates microtubule nucleation
